Organism: Mus musculus
Source: miEAA, GO Annotations indirect mature

microRNAs (36):
- mmu-miR-1199-5p
- mmu-miR-128-3p
- mmu-miR-133a-3p
- mmu-miR-148a-3p
- mmu-miR-155-5p
- mmu-miR-15a-5p
- mmu-miR-185-5p
- mmu-miR-18a-5p
- mmu-miR-1a-3p
- mmu-miR-200a-3p
- mmu-miR-203-5p
- mmu-miR-206-3p
- mmu-miR-216b-5p
- mmu-miR-29a-3p
- mmu-miR-29b-3p
- mmu-miR-3065-5p
- mmu-miR-3090-5p
- mmu-miR-324-3p
- mmu-miR-329-3p
- mmu-miR-340-5p
- mmu-miR-342-3p
- mmu-miR-346-3p
- mmu-miR-34b-5p
- mmu-miR-362-3p
- mmu-miR-362-5p
- mmu-miR-377-3p
- mmu-miR-434-3p
- mmu-miR-466i-3p
- mmu-miR-494-3p
- mmu-miR-539-5p
- mmu-miR-568
- mmu-miR-680
- mmu-miR-690
- mmu-miR-694
- mmu-miR-706
- mmu-miR-9-5p

microRNA set: myoblast proliferation (GO:0051450)
